# oxidoreductase activity, acting on a sulfur group of donors, disulfide as acceptor

Organism: Candida parapsilosis CDC317
Source: Gene Ontology annotations
Aspect: molecular function
Evidence codes: IEA electronic annotation

Catalysis of an oxidation-reduction (redox) reaction in which a sulfur-containing group acts as a hydrogen or electron donor and reduces disulfide.

Genes annotated directly (1):
- CPAR2_110090 (peptide-methionine (R)-S-oxide reductase): enables, IEA

Identifier: GO:0016671
Synonyms: oxidoreductase activity, acting on sulphur group of donors, disulphide as acceptor
Parent terms: is a oxidoreductase activity, acting on a sulfur group of donors
